Disease: gastroesophageal adenocarcinoma
Species: Rattus norvegicus
Database: Alliance of Genome Resources disease annotations
Description: A gastroesophageal cancer that has material basis in abnormally proliferating cells, derives from epithelial cells, which originate in glandular tissue.
Identifier: DOID:0080375
Synonyms: gastric and esophageal adenocarcinoma; gastro-esophageal adenocarcinoma
Parent terms: is a gastroesophageal cancer; is a adenocarcinoma
Evidence codes: IEA electronic annotation

Associated genes (1):
- Mir222 (microRNA 222): marker via orthology, IEA based on MIR222 (Hsa)
